Gene set: regulation of lipid kinase activity
Species: Homo sapiens
Database: Harmonizome dataset GO Biological Process Annotations 2015
Description: Any process that modulates the frequency, rate or extent of lipid kinase activity, the catalysis of the transfer of a phosphate group, usually from ATP, to a simple or complex lipid. (Gene Ontology, GO_0043550)
Link: http://amigo.geneontology.org/amigo/term/GO:0043550
Set type: biological process

Genes (43):
AMBRA1 CCKBR CCL19 CCL21 CCR7 CD81 CDC42 DAB2IP EEF1A2 EPHA8 FGF2 FGFR3 FGR FLT1 FLT3 IRS1 KIT KLF4 LYN NOD2 PDGFB PDGFRA PDGFRB PIK3IP1 PIK3R1
PIK3R2 PIK3R3 PIK3R5 PIK3R6 PPP2R5A PTK2 PTK2B RAC1 RARA RB1 RBL1 RBL2 SRC TEK TGFB1 VAC14 VAV2 VAV3
